Organism: Homo sapiens
Source: Harmonizome dataset GeneRIF Biological Term Annotations
Set type: biological term
Association: gene-biological term associations from literature-supported statements describing functions of genes
Measurement: association by literature curation

Genes (33):
ATG14, TNFRSF11B, ICAM1, TP53, PDPN, SMAD1, PTH, ALPL, NOS2, CDKN1B, COL6A3, SOST, CXCL12, PTH1R, PTK2, MMP9, PDGFA, PHEX, BMP2, CA2, TNF, MMP2, PLAU, IL6, MAP2K4,
NUCLEOLIN, IGFBP6, NELL1, RBL2, SMAD5, DDX20, MAPK8, NFKB1

Set: saos2
